# HOXD4 (homeobox D4)

Organism: Homo sapiens
Source: ChEA3 tissue library, hematopoietic
Content: genes co-expressed with the factor in samples of this tissue

Co-expressed genes (300):
AC009336.19 VAX2 INA PHF21B TFAP2B CNTFR TRIM67 SFRP1 MAB21L1 NEFL CH17-140K24.5 STMN2 PFN2 HOXD9 CDK5R2 CHGA PHYHIPL MARCHF11 NEFM SLC18A3 PCDHA8 SHC3 SRRM3 TH L1CAM
NSG2 SNAP91 TAGLN3 TBX3 RIMS4 MAP2 NMNAT2 CELF3 PRSS12 HOXC5 MAB21L2 HRH3 HMX1 GRIA2 SCARF2 HAND2 NRCAM TBX2 FAM163B PRPH HOXD8 GNAO1 CPLX2 MYCN VGF
DPYSL4 PHOX2A UCHL1 VIP PCDHB6 TUB TLX2 PHOX2B RGS5 HOXC8 TPBGL ST8SIA2 NACAD TUBB3 IGSF9B FAM167A INSM2 UNC5B GAP43 TMEM198 SCRT2 ELAVL4 FABP6 KIF5C PLPPR5
PLPPR4 PDZD4 DDC ADAMTS19 RBFOX2 FAIM2 SLITRK6 LGR5 CACNG7 ANK2 CHST8 SYN2 SYNPO2 MEX3A DQX1 PRRX2 SNAP25 RTL5 CEND1 SCG2 TUBB2B ADAMTS9 SCGN SCRT1 XKR7
PCDHB4 ARHGEF25 HOXC4 CCND1 ATP1A3 RIMBP2 AC009014.3 EMILIN1 HOXD3 OLFM2 PCDHA12 CRABP2 SCG5 CHRM2 CLVS2 KCNC1 TWIST1 C14orf132 DOK4 CRMP1 NKAIN1 GAL3ST3 B4GALNT1 GRIN1 CNTN2
DPT PCDHA11 PCDHGC3 FEV KIF21A SLC6A15 RP11-656G20.1 NCS1 ODAM RP11-834C11.12 KLHL13 HSPA12A ADAM23 KIF26B GPR50 CHRNB2 INSRR IGFBPL1 TCEAL7 JPH4 RP11-415I12.2 BCHE PCOLCE PDIA2 POPDC3
COL22A1 GPRIN1 LRRC4B TEAD1 CDH24 ANTXR1 MAP1B PCDHA2 DCX MTUS1 EEF1A2 MARK1 MLLT11 IQCJ-SCHIP1 DKK1 ATOH8 RAI2 TMEM151B ACTL6B EDNRA ASCL1 EML5 CBLN1 PTN KCNJ8
FAM222A PCDHAC2 SYT4 DDR2 MXRA7 TMEM59L MACROH2A2 NES PCBP4 KIF1A HCN2 PTMS CAMSAP2 ZNF536 HR OR5AO1P UNC5C LRRTM1 TBX20 B4GALNT4 TRIO PRIMA1 RET CTXN1 CACNG4
SEZ6L2 KCNQ2 PRSS3 MYO1B GREM1 DBN1 DAB2IP FKBP10 C1QL4 UNC5A PCDHB10 CNTN1 ALCAM GATA3 PCDHGC4 KIAA0408 MMP2 GULP1 FAM131C ISL1 ATP2B3 DGKI FERMT2 TBC1D16 RASL11B
KIF3C DPYSL3 ELAVL3 LAMB1 CPE APP NYAP1 RP11-178C3.8 SNX7 DCHS1 CCDC89 FJX1 CSRNP3 TIMP2 XPR1 SLC26A10P TM4SF4 ABCD2 TCAF1 TRIL SHISA3 SPEG CAMKV IGFBP5 RGS4
PTPRN ELOVL4 DPYSL5 CLMP RP11-746P2.3 ABCA3 TAFA5 RP3-403A15.5 RP11-359E7.3 LRRC17 GOLGA2P7 LAMC1 ZNF423 PDGFRB NCAM1 PCDH18 RNF112 CD276 IL13RA2 NTM KIF26A RAB3A MSANTD3-TMEFF1 ENPP2 BDKRB2
LOXL1 PCGF2 KRTAP5-2 ESRRG RPS6KA2 CDC42BPB DIP2C EPB41L1 NPY2R TERT BASP1 THY1 ADGRL1 KCTD16 B3GNT9 FHOD3 PLXNA2 ENAH PXDN KLC2 GLIS1 SMAD9 PCDHA1 PDLIM4 RP11-703I16.2
